Lung_Chen07_16genes
Homo sapiens, GeneSigDB

Table 1. Hazard Ratios for Death from Any Cause for the 125 Patients with NSCLC and Results of Validation of the 16-Gene Signature. The hazard ratios are reported for the high-risk signature versus the low-risk signature  as determined by microarray analysis. The first five genes shown were selected for the prediction of survival and used in the decision-tree analysis. P values f

Tissue: Lung
Study organism: Human
Platform: Custom cDNA Array
Source paper: PMID 17202451, Table11

Genes (16):
STAT2, MTOR, ANXA5, STAT1, RNF4, NF1, HMMR, MMD, ZNF264, ERBB3, CPEB4, DLG2, IRF4, LCK, HGF, DUSP6
